Organism: Bos taurus
Source: Gene Ontology annotations
Aspect: biological process
Evidence codes: IEA electronic annotation

Genes annotated directly (1):
- THY1 (Thy-1 cell surface antigen): involved in, IEA

Further genes annotated to more specific terms (5):
EPHA4, FIGNL2, INPP5F, PTPRS, RTN4RL1

GO term: negative regulation of neuron projection regeneration
Any process that stops, prevents, or reduces the frequency, rate or extent of neuron projection regeneration, the regrowth of neuronal processes such as axons or dendrites following their loss or damage.
Identifier: GO:0070571
Parent terms: is a negative regulation of neuron projection development; is a negative regulation of response to stimulus; is a negative regulation of developmental process; is a regulation of neuron projection regeneration
Regulates: negatively regulates neuron projection regeneration
Child terms with annotated genes: negative regulation of axon regeneration (5)
